Organism: Homo sapiens
Source: Enrichr library GO Biological Process 2026
Set type: genes annotated to a Gene Ontology biological process
Resource: http://www.geneontology.org/

Genes (60):
BLK, FGB, MYRIP, RBP4, PRKACA, GHRH, RAPGEF3, GLUD1, TFR2, LRRC8A, AIMP1, TNFSF11, PDX1, SIRT6, HFE, DRD2, ECRG4, GCK, UCN3, SCT, TCF7L2, RAPGEF4, PRKACB, ACSL4, GRP,
SELENOT, ADCYAP1, NEUROD1, GNAS, FFAR4, PRKCA, GHRL, SLC30A8, RASL10B, ISL1, PSMD9, NNAT, FGA, GHRHR, BAD, TM7SF3, UCN, CRH, IRS2, INS, FGG, CAPN10, CRHR1, PRKACG, FFAR1,
GPER1, CRHR2, SOX4, DOC2B, NLGN2, MCU, ADCY8, GCG, ILDR1, AACS

Set: Positive Regulation of Peptide Hormone Secretion (GO:0090277)
